Organism: Homo sapiens
Source: Human Phenotype Ontology gene annotations

Genes with this phenotype in their diseases (3):
- BMPR1B (bone morphogenetic protein receptor type 1B): Brachydactyly type C (ORPHA:93384, frequent)
- GDF5 (growth differentiation factor 5): Brachydactyly type C (ORPHA:93384, frequent)
- GeneID:105804841: polydactyly of a triphalangeal thumb (OMIM:174500)

Phenotype: Complete duplication of distal phalanx of the thumb
Complete duplication of the distal phalanx of the thumb. On x-ray two separate bones appear side to side.
Identifier: HP:0009606
Synonyms: Complete duplication of outermost bone of the thumb
Parent terms: is a Duplication of the distal phalanx of the thumb; is a Complete duplication of thumb phalanx; is a Complete duplication of the distal phalanges of the hand
